NONHSAG031169
Homo sapiens, miEAA, NPInter mature

microRNAs (2):
- hsa-miR-1249-3p
- hsa-miR-184
